GANCICLOVIR
Homo sapiens, Probes & Drugs

Targets (16):
- ALDH1A1 (aldehyde dehydrogenase 1 family member A1): biochemical pActivity 4.4
- BLM (BLM RecQ like helicase): biochemical pActivity 8.49
- CYP3A4 (cytochrome P450 family 3 subfamily A member 4): biochemical pActivity 4.6
- GRM1 (glutamate metabotropic receptor 1): biochemical pActivity 6.05
- GRM5 (glutamate metabotropic receptor 5): biochemical pActivity 5.41
- HIF1A (hypoxia inducible factor 1 subunit alpha): biochemical pActivity 5.4
- KMT2A (lysine methyltransferase 2A): biochemical pActivity 5.0
- LMNA (lamin A/C): biochemical pActivity 5.5
- MEN1 (menin 1): biochemical pActivity 5.0
- NFKB1 (nuclear factor kappa B subunit 1): biochemical pActivity 5.0
- NFO: biochemical pActivity 4.9
- PUNA: biochemical pActivity 4.8
- RPL7 (ribosomal protein L7): inhibitor; drug target
- SMN1 (survival of motor neuron 1, telomeric): biochemical pActivity 4.45
- TKT (transketolase): substrate
- VCP (valosin containing protein): biochemical pActivity 5.89
